Compound: Pazopanib
Species: Homo sapiens
Database: DSigDB
Evidence: kinase inhibitor profiling, RBC panel

Targets (5):
- CSF1R (colony stimulating factor 1 receptor): 10.97% of control activity at 0.5uM
- KIT (KIT proto-oncogene, receptor tyrosine kinase): 10.87% of control activity at 0.5uM
- MAP3K9 (mitogen-activated protein kinase kinase kinase 9): 10.56% of control activity at 0.5uM
- PDGFRA (platelet derived growth factor receptor alpha): 13.94% of control activity at 0.5uM
- RAF1 (Raf-1 proto-oncogene, serine/threonine kinase): 9.43% of control activity at 0.5uM
